Relations of Homo sapiens SP110 in MSigDB transcription factor motif sets, through Pathway Commons

SP110 has its expression controlled by IRF7; IRF8; STAT5A.